# TRAF3IP2-AS1

Organism: Homo sapiens
Source: Enrichr library lncHUB lncRNA Co-Expression
Set type: genes whose expression correlates most with the named gene across public RNA-seq samples
Resource: https://amp.pharm.mssm.edu/lnchub/

Genes (100):
- ADAM22 (ADAM metallopeptidase domain 22)
- ADGRB3 (adhesion G protein-coupled receptor B3)
- ADGRL3 (adhesion G protein-coupled receptor L3)
- APBA2 (amyloid beta precursor protein binding family A member 2)
- APC (APC regulator of Wnt signaling pathway)
- APC2 (APC regulator of Wnt signaling pathway 2)
- ASB3 (ankyrin repeat and SOCS box containing 3)
- ASTN1 (astrotactin 1)
- ATAT1 (alpha tubulin acetyltransferase 1)
- BAALC (BAALC binder of MAP3K1 and KLF4)
- BCAN (brevican)
- CACNG7 (calcium voltage-gated channel auxiliary subunit gamma 7)
- CADM2 (cell adhesion molecule 2)
- CASTOR3P (CASTOR family member 3, pseudogene)
- CCDC88A (coiled-coil and HOOK domain protein 88A)
- CDH10 (cadherin 10)
- CDH20 (cadherin 20)
- CLASP2 (cytoplasmic linker associated protein 2)
- CLCN6 (Cl-/H+ antiporter 6)
- CLIP3 (CAP-Gly domain containing linker protein 3)
- CNRIP1 (cannabinoid receptor interacting protein 1)
- CRMP1 (collapsin response mediator protein 1)
- CSPG5 (chondroitin sulfate proteoglycan 5)
- CTNND2 (catenin delta 2)
- DCLK2 (doublecortin like kinase 2)
- DENND5A (DENN domain containing 5A)
- DNAJC18 (DnaJ heat shock protein family (Hsp40) member C18)
- DSCAM (DS cell adhesion molecule)
- FAM168A (family with sequence similarity 168 member A)
- FAM181B (family with sequence similarity 181 member B)
- FCHSD2 (FCH and double SH3 domains 2)
- FEZ1 (fasciculation and elongation protein zeta 1)
- FXYD6 (FXYD domain containing ion transport regulator 6)
- FYN (FYN proto-oncogene, Src family tyrosine kinase)
- GPM6A (glycoprotein M6A)
- GPM6B (glycoprotein M6B)
- GPR173 (G protein-coupled receptor 173)
- GPR75 (G protein-coupled receptor 75)
- GRIA3 (glutamate ionotropic receptor AMPA type subunit 3)
- GRIA4 (glutamate ionotropic receptor AMPA type subunit 4)
- GRIK4 (glutamate ionotropic receptor kainate type subunit 4)
- ICA1L (islet cell autoantigen 1 like)
- KPNA5 (karyopherin subunit alpha 5)
- LHFPL4 (LHFPL tetraspan subfamily member 4)
- LRRC37B (leucine rich repeat containing 37B)
- LRRTM2 (leucine rich repeat transmembrane neuronal 2)
- LRRTM3 (leucine rich repeat transmembrane neuronal 3)
- LSAMP (limbic system associated membrane protein)
- MAP2 (microtubule associated protein 2)
- MIR9-1HG (MIR9-1 host gene)
- MTSS2 (MTSS I-BAR domain containing 2)
- NCAM1 (neural cell adhesion molecule 1)
- NLGN2 (neuroligin 2)
- NLGN3 (neuroligin 3)
- NRXN2 (neurexin 2)
- OLIG1 (oligodendrocyte transcription factor 1)
- OLIG2 (oligodendrocyte transcription factor 2)
- PCDHGA1 (protocadherin gamma subfamily A, 1)
- PCDHGA10 (protocadherin gamma subfamily A, 10)
- PCDHGA11 (protocadherin gamma subfamily A, 11)
- PCDHGA12 (protocadherin gamma subfamily A, 12)
- PCDHGA2 (protocadherin gamma subfamily A, 2)
- PCDHGA3 (protocadherin gamma subfamily A, 3)
- PCDHGA4 (protocadherin gamma subfamily A, 4)
- PCDHGA5 (protocadherin gamma subfamily A, 5)
- PCDHGA6 (protocadherin gamma subfamily A, 6)
- PCDHGA7 (protocadherin gamma subfamily A, 7)
- PCDHGA8 (protocadherin gamma subfamily A, 8)
- PCDHGA9 (protocadherin gamma subfamily A, 9)
- PCDHGB1 (protocadherin gamma subfamily B, 1)
- PCDHGB2 (protocadherin gamma subfamily B, 2)
- PCDHGB3 (protocadherin gamma subfamily B, 3)
- PCDHGB4 (protocadherin gamma subfamily B, 4)
- PCDHGB5 (protocadherin gamma subfamily B, 5)
- PCDHGB6 (protocadherin gamma subfamily B, 6)
- PCDHGB7 (protocadherin gamma subfamily B, 7)
- PCDHGC3 (protocadherin gamma subfamily C, 3)
- PCDHGC4 (protocadherin gamma subfamily C, 4)
- PCDHGC5 (protocadherin gamma subfamily C, 5)
- PEA15 (proliferation and apoptosis adaptor protein 15)
- PHLPP1 (PH domain and leucine rich repeat protein phosphatase 1)
- PHYHIPL (phytanoyl-CoA 2-hydroxylase interacting protein like)
- POU6F1 (POU class 6 homeobox 1)
- PURG (purine rich element binding protein G)
- QKI (QKI, KH domain containing RNA binding)
- RASSF2 (Ras association domain family member 2)
- RFTN2 (raftlin family member 2)
- RND2 (Rho family GTPase 2)
- RUFY3 (RUN and FYVE domain containing 3)
- SCD5 (stearoyl-CoA desaturase 5)
- SCHIP1 (schwannomin interacting protein 1)
- SHISA7 (shisa family member 7)
- SYT11 (synaptotagmin 11)
- TCF12 (transcription factor 12)
- TMOD2 (tropomodulin 2)
- TRIM9 (tripartite motif containing 9)
- ZDHHC17 (zDHHC palmitoyltransferase 17)
- ZEB1 (zinc finger E-box binding homeobox 1)
- ZNF660 (zinc finger protein 660)
- ZNF711 (ZFX family zinc finger ZNF711)
